# abnormal locomotory behavior

Organism: Xenopus laevis
Source: Xenbase phenotype annotations

An anomaly in locomotory behavior.

Genes whose perturbation gives this phenotype (3):
- uts2rl3.L (urotensin-2 receptor-like 3 L homeolog): CRISPR PMID:34375549
- cfap43.L (cilia and flagella associated protein 43 L homeolog): morpholino injection PMID:31884020
- uts2rl3.S: CRISPR PMID:34375549

Identifier: XPO:0131409
